# Metastatic Renal Cell Carcinoma

Organism: Homo sapiens
Source: Harmonizome dataset DisGeNET Gene-Disease Associations
Set type: disease
Association: gene-disease associations curated from genetic association studies
Measurement: genetic association by data aggregation from genome-wide association and other genetic association studies

Genes (137):
ABCB1, ABCG2, ABO, ACLY, ACVRL1, ADIPOQ, ADIPOR1, ADIPOR2, AKT1, ALB, ANXA1, ANXA6, APOB, APRT, AURKA, AXL, AZIN2, C5AR1, CA9, CCL21, CCR7, CD274, CD80, COL18A1, CRP,
CSF2, CTLA4, CUBN, CXCL8, CXCR1, CXCR4, CYP3A4, CYP3A5, DAB2IP, DCTN6, DLC1, DLEC1, DYNLL1, EIF4EBP1, ENPP3, EOMES, EPHA2, EPHB2, FGF13, FGF2, FGFR2, FLT1, FLT3, FLT4, FOLH1,
FOXP3, GADL1, GALNT10, GJB1, GPT, HILPDA, HLA-DOA, HLA-DQA1, HLA-DRB1, HLA-G, HMGA1, ICAM1, IDO1, IFI27, IFNA1, IFNA13, IFNA2, IL13, IL15, IL2, IL2RA, IL4, IL6, ISG20, JAG1,
KDR, KRT20, MAPK1, MET, MFAP1, MME, MMP2, MS4A1, MTOR, NME1, NRP2, NTN1, NUCLEOLIN, PAX8, PBRM1, PDCD1, PDGFD, PEG3, PELI1, PER2, PGF, PIK3CA, PIK3CB, PIK3CD, PIK3CG,
PITX1, PKLR, PRDM6, PSMD9, PTEN, PTGS2, PTHLH, RBM45, RNPEP, RPL17, RPL17-C18orf32, SERPINB2, SERPINE1, SETD2, SLC12A2, SMUG1, SNCA, SPATA2, STAT3, TFE3, TICAM2, TIMP2, TMED7, TMED7-TICAM2, TP53,
TSC2, TTR, TYMS, UBASH3B, UGT1A1, ULK1, VCAM1, VEGFA, VHL, VIM, VNN2, ZNRD2

Link: https://www.disgenet.org/browser/0/1/0/C4721698
